# esophageal disease

Organism: Drosophila melanogaster
Source: Alliance of Genome Resources disease annotations
Evidence codes: IEA electronic annotation

A gastrointestinal system disease that is located in the esophagus.

Associated genes (7):
- p53 (p53): marker via orthology, IEA based on Tp53 (Rno)
- GstT1 (Glutathione S transferase T1): implicated via orthology, IEA based on GSTT1 (Hsa)
- GstT2 (Glutathione S transferase T2): implicated via orthology, IEA based on GSTT1 (Hsa)
- GstT4 (Glutathione S transferase T4): implicated via orthology, IEA based on GSTT1 (Hsa)
- GstT3 (Glutathione S transferase T3): implicated via orthology, IEA based on GSTT1 (Hsa)
- TrpA1 (Transient receptor potential cation channel A1): implicated via orthology, IEA based on TRPA1 (Hsa)
- Myc (Myc): implicated via orthology, IEA based on Myc (Rno)

Further genes annotated to more specific terms (160):
Abl, agt, Akt, Aladin, alpha-Cat, Antp, Atg6, Axn, btl, btv, cad, CAH16, CAH4, CAH5, CAH6, CAH7, CAH9, Calr, Cdc5, CG11034, CG12129, CG13137, CG13625, CG13893, CG14507,
CG15365, CG17684, CG33177, CG33178, CG4332, CG45002, CG4849, CG7497, ci, cora, CtsB, Cyp12a4, Cyp12a5, Cyp12b2, Cyp12c1, Cyp12d1-d, Cyp12d1-p, Cyp12e1, Cyp18a1, Cyp301a1, Cyp303a1, Cyp304a1, Cyp305a1, Cyp312a1, Cyp49a1,
Cyp4ad1, D, Diap1, Diap2, dpp, drpr, E(spl)m3-HLH, E(z), E5, Eaat1, Egfr, emb, ems, Eph, Ephrin, Ercc1, exd, FER, fkh, FoxP, fra, Fur2, G9a, gbb, Gcn5,
GlcAT-I, GlcAT-P, Gmppa, Gnf1, Gpxl, hh, Hml, Ho, hop, Hr96, htl, HtrA2, JhI-21, Jra, kar, Kdm4A, Kdm4B, Kdm5, kug, Lam, LamC, Lpt, lz, Mgstl, Mlh1,
Mmp2, mnd, Myd88, nAChRalpha1, nAChRalpha3, nAChRalpha4, nAChRalpha5, nAChRalpha6, nAChRalpha7, nAChRbeta1, nAChRbeta2, Ndc1, Nos, Odc1, Odc2, ome, opa, osa, Oseg2, Pa1, Pc, pnr, Prosbeta1, Psc, Psi,
ptc, Pten, Pvr, pyd, Qsox1, Qsox2, Qsox3, Qsox4, raskol, rho-5, rictor, run, RunxA, RunxB, smo, Sod2, spel1, spen, spo, spok, St1, St3, sty, tefu, Tehao,
Tet, Tl, Toll-9, trr, upSET, Utx, vtd, WDR79, Wwox, XRCC1

Identifier: DOID:6050
Synonyms: esophageal diseases
Parent terms: is a gastrointestinal system disease
Child terms with annotated genes: esophageal atresia (5); esophagitis (14); Esophageal Neoplasms (125); Deglutition Disorders (17); Esophageal Fistula (11); dyskinesia of esophagus (16); Barrett's esophagus (16)
